Organism: Rattus norvegicus
Source: Gene Ontology annotations
Aspect: biological process
Evidence codes: ISO sequence orthology; ISS sequence or structural similarity

Genes annotated directly (5):
- Epb41l3 (erythrocyte membrane protein band 4.1-like 3): involved in, ISO
- Cntn2 (contactin 2): acts upstream of or within, ISO | involved in, ISO
- Cntnap2 (contactin associated protein 2): acts upstream of or within, ISO | involved in, ISO
- Cntnap1 (contactin associated protein 1): involved in, ISS; ISO
- Nfasc (neurofascin): acts upstream of or within, ISO

GO term: protein localization to juxtaparanode region of axon
Any process in which a protein is transported to, or maintained at, the juxtaparanode region of an axon.
Identifier: GO:0071205
Synonyms: protein localisation to juxtaparanode region of axon
Parent terms: is a protein localization to axon
